Organism: Homo sapiens
Source: Enrichr library BioPlex 2017
Set type: proteins that physically interact with the named protein or belong to its complex
Resource: http://bioplex.hms.harvard.edu/

Genes (48):
YWHAE, PIGA, CHPT1, ITCH, TMPPE, YWHAQ, CUEDC1, SOAT1, AGPAT3, HECW2, ENTREP3, EPHX1, TMEM179B, RHBDF2, STXBP4, CAPN15, PCNX3, LGR4, SLC12A6, SLC12A9, RHBDD1, SLC26A2, ADGRL1, ANKRD13A, WWOX,
YWHAB, SLC12A4, LTAP1, GHDC, YWHAG, SLC9A1, TBC1D15, NEDD4L, TYW1, WWP1, CLDND1, RHBDD3, KLHL20, DNAJC1, NEDD4, KCNG1, FZD2, SIDT2, ANKRD13D, WWP2, ANO6, TMEM63A, YWHAZ

Set: FAM189A2
